# short-rib thoracic dysplasia 19 with or without polydactyly

Organism: Homo sapiens
Source: Alliance of Genome Resources disease annotations
Evidence codes: IAGP association of genotype and phenotype

An asphyxiating thoracic dystrophy that has material basis in compound heterozygous mutation in the IFT81 gene on chromosome 12q24.

Associated genes (1):
- IFT81 (intraflagellar transport 81): implicated, IAGP

Identifier: DOID:0080295
Synonyms: IFT81-RELATED DISORDERS; short-rib thoracic dysplasia 19 without polydactyly; SRTD19
Parent terms: is a asphyxiating thoracic dystrophy; is a autosomal recessive disease
